Organism: Homo sapiens
Source: Harmonizome dataset GeneRIF Biological Term Annotations
Set type: biological term
Association: gene-biological term associations from literature-supported statements describing functions of genes
Measurement: association by literature curation

Genes (173):
ABCA1, ABCA2, ABCB1, ABCC2, ABCD1, ADRB2, AMPD1, APEX1, APLF, APOA1, APOE, APP, AR, AVIL, BCL2L1, BRCA1, C3, C4BPA, CASP10, CCR5, CD14, CD40, CD40LG, CD63, CDH1,
CHEK1, CLDN11, COMT, CRTC1, CTNNB1, CXCR5, CYBA, CYP2C19, CYP2C8, CYP2C9, CYP3A4, CYP3A5, CYP4F2, DGKH, DGKZ, DST, EGFR, ENPP3, EPCAM, EPHX1, EPO, EPOR, ERCC5, ERVW-1, F8,
F9, FASLG, FCN2, FFAR2, FFAR3, FMR1, FNDC5, FURIN, FUS, FXR1, FXR2, GAD1, GAD2, GAL3ST2, GGCX, GHSR, GRM3, HAMP, HFE, HIF1AN, HNF1B, HRH3, HSP90AA1, HTR2A, ICAM1,
ICAM3, IL10, IL18, IL1B, IL4, IL6, INSL3, ITGA4, ITGAL, ITGAM, ITGB2, ITGB7, KCNJ12, KCNJ2, KCNJ6, KLF4, LAMP1, LGALS3, LIG3, LIG4, LRP1, LY96, MADCAM1, MAP3K8, MAPK14,
MAPRE1, MAPRE3, MBNL1, MC1R, MC4R, MCCC1, MCCC2, MIR122, MOG, MPO, MTOR, MX1, MYC, NAIP, NBN, NDC80, NLRP3, NPM1, NQO1, NR1I2, NUF2, OPRM1, ORAI3, PCSK9, PEMT,
PEX7, PIK3CA, PIK3CB, PKM, PKN2, PLAU, PNLIPRP2, POU5F1, PRPF31, PTGIR, PTPRC, PUS1, RAB27A, RB1, RHOH, RIGI, RTN4R, SAMHD1, SCO2, SERPINA6, SHBG, SLC12A3, SLC22A1, SLC22A2, SLC4A4,
SLC5A7, SLC6A3, SNCA, SOX2, SOX9, STAT6, STIM1, SURF1, TARDBP, TBCE, TERC, TERT, TLR4, TNIP1, TRMT5, TRPM2, TRPM8, TXN, UNC13D, UNG, VDR, VKORC1, VWF

Gene set: requirements
